Disease: lateral medullary syndrome
Species: Rattus norvegicus
Database: Rat Genome Database disease ontology annotations
Description: A brain stem infarction that is characterized by hoarseness, dizziness, nausea, located in the lateral part of the medulla oblongata that develops from a blockage in the posterior inferior cerebellar artery or one of its branches or of the vertebral artery, has symptom vertigo, has symptom ipsilateral cerebellar signs, has symptom contralateral sensory deficits of limbs and torso, has symptom ipsilateral sensory deficits of face, has symptom laryngeal, pharyngeal, and palatal hemiparalysis, has symptom ipsilateral Horner's syndrome.
Identifier: DOID:3522
Synonyms: Dorsolateral Medullary Syndrome; Lateral Bulbar Syndrome; lateral medullary syndromes; Posterior Inferior Cerebellar Artery Syndrome; Vieseaux Wallenberg Syndrome; Wallenberg's Syndrome
Parent terms: is a syndrome; is a brain stem infarction
Evidence codes: ISO sequence orthology

Genes annotated directly (1):
- Fshb (follicle stimulating hormone subunit beta): ISO from CTD PMID:17344003
